Organism: Homo sapiens
Source: Rat Genome Database disease ontology annotations
Further genes annotated only to more specific terms: 554
Evidence codes: IAGP association of genotype and phenotype; ISO sequence orthology; ISS sequence or structural similarity

Genes annotated directly (8):
- GLA (galactosidase alpha): ISO PMID:29563343
- CTSA (cathepsin A): IAGP PMID:8514852
- ARSA (arylsulfatase A): IAGP from ClinVar; IAGP from ClinVar PMID:16678723
- SLC17A5 (solute carrier family 17 member 5): ISS from MouseDO
- AGA (aspartylglucosaminidase): susceptibility, IAGP PMID:1703489
- NEU1 (neuraminidase 1): IAGP from ClinVar PMID:10767332; IAGP from ClinVar PMID:11063730
- SMPD1 (sphingomyelin phosphodiesterase 1): IAGP from ClinVar PMID:15877209
- GLB1 (galactosidase beta 1): IAGP from ClinVar; IAGP from ClinVar PMID:15714521; IAGP from ClinVar PMID:25600812; 1 more

Disease: lysosomal storage disease
An inherited metabolic disorder that involve an abnormal accumulation of substances inside the lysosome resulting from defects in lysosomal function.
Identifier: DOID:3211
Synonyms: disorder of lysosomal enzyme; inborn lysosomal enzyme disorder; lysosomal enzyme disorder; lysosomal enzyme disorders; lysosomal storage diseases; lysosomal storage metabolism disorder
Parent terms: is a inherited metabolic disorder
Child terms with annotated genes: Danon disease (1); aspartylglucosaminuria (1); pycnodysostosis (2); galactosialidosis (1); Schindler disease (1); cystinosis (3); mucopolysaccharidosis (26); beta-mannosidosis (2); Mannosidase Deficiency Diseases (3); HYPOPIGMENTATION, ORGANOMEGALY, AND DELAYED MYELINATION AND DEVELOPMENT (1); Vacuolar Myopathy (4); Lysosomal Storage Diseases, Nervous System (70); lipid storage disease (516)
